Structure: sweat gland
Species: Mus musculus
Database: Alliance of Genome Resources curated wild-type expression
Identifier: EMAPA:35844
Parent terms: is a exocrine gland; is a skin gland; part of skin
Child terms with annotated genes: eccrine sweat gland (1)
Aspect: anatomical structure

Genes expressed here (7):
- Krt17 (keratin 17): (TS28, immunohistochemistry) PMID:9786956
- Krt79 (keratin 79): (TS28, RNA in situ) PMID:19270025
- Traf6 (TNF receptor-associated factor 6): (TS28, immunohistochemistry) PMID:12060722
- Notch1 (notch 1): (TS27, immunohistochemistry) PMID:36006534
- Gba1 (glucosylceramidase beta 1): (TS28, RNA in situ) PMID:11749048; (TS27, RNA in situ) PMID:11749048
- Foxa1 (forkhead box A1): (TS28, immunohistochemistry) PMID:19270025; (TS28, RNA in situ) PMID:19270025
- Krt75 (keratin 75): (TS28, immunohistochemistry) PMID:19270025

Further genes annotated to more specific terms (1):
- Krt18 (keratin 18)
